Organism: Rattus norvegicus
Source: Alliance of Genome Resources disease annotations
Evidence codes: IEA electronic annotation

Associated genes (1):
- Guk1 (guanylate kinase 1): implicated via orthology, IEA based on GUK1 (Hsa)

Disease: mitochondrial DNA depletion syndrome-21
A mitochondrial DNA depletion syndrome that is characterized by ptosis, ophthalmoparesis, and myopathic limb weakness, as well as variable hepatopathy and altered T-lymphocyte profiles and that has material basis in homozygous or compound heterozygous mutation in the GUK1 gene, which encodes guanylate kinase-1, on chromosome 1q42.
Identifier: DOID:0051029
Synonyms: MTDPS21
Parent terms: is a mitochondrial DNA depletion syndrome
